# E2F4 (E2F transcription factor 4) (part 3 of 4)

Organism: Homo sapiens
Source: TFLink, small- and large-scale evidence

Targets, continued:
MTCP1, MTDH, MTERF1, MTERF2, MTERF3, MTERF4, MTF1, MTF2, MTFMT, MTFP1, MTFR1, MTFR1L, MTFR2, MTG1, MTG2, MTHFD1, MTHFD1L, MTHFD2, MTHFD2L, MTHFR, MTHFS, MTHFSD, MTIF2, MTIF3, MTLN,
MTM1, MTMR10, MTMR11, MTMR12, MTMR14, MTMR2, MTMR3, MTMR4, MTMR6, MTMR8, MTMR9, MTNAP1, MTO1, MTOR, MTPAP, MTPN, MTR, MTRES1, MTREX, MTRF1, MTRF1L, MTRFR, MTRNR2L1, MTRR, MTSS1,
MTSS2, MTTP, MTURN, MTUS1, MTUS2, MTX1, MTX2, MTX3, MUC1, MUC12, MUC17, MUCL3, MUL1, MUS81, MUTYH, MVB12A, MVD, MVK, MXD1, MXD3, MXD4, MXI1, MXRA7, MXRA8, MYADM,
MYB, MYBBP1A, MYBL1, MYBL2, MYBPC1, MYBPC2, MYBPHL, MYC, MYCBP, MYCBP2, MYCBPAP, MYCL, MYCN, MYD88, MYDGF, MYEF2, MYEOV, MYF5, MYF6, MYH10, MYH13, MYH14, MYH7, MYH7B, MYH9,
MYL11, MYL12A, MYL12B, MYL3, MYL4, MYL5, MYL6, MYL6B, MYL9, MYLIP, MYLK, MYNN, MYO10, MYO15A, MYO15B, MYO18A, MYO18B, MYO19, MYO1C, MYO1D, MYO1E, MYO1F, MYO1H, MYO3A, MYO5A,
MYO5B, MYO5C, MYO6, MYO7A, MYO9A, MYO9B, MYOD1, MYOF, MYOG, MYOM1, MYORG, MYOZ2, MYPOP, MYRF, MYRIP, MYSM1, MYT1, MYZAP, MZF1, MZT1, MZT2A, MZT2B, N4BP1, N4BP2, N4BP2L1,
N4BP2L2, N4BP3, NAA10, NAA11, NAA15, NAA16, NAA20, NAA25, NAA30, NAA35, NAA38, NAA40, NAA50, NAA60, NAA80, NAAA, NAALAD2, NAALADL2, NAB1, NAB2, NABP1, NABP2, NACA, NACC1, NACC2,
NADK, NADK2, NADSYN1, NAE1, NAF1, NAGA, NAGK, NAGLU, NAGPA, NAIF1, NALF1, NAMPT, NANOG, NANOS1, NANOS3, NANP, NANS, NAP1L1, NAP1L4, NAP1L5, NAPA, NAPB, NAPEPLD, NAPG, NAPRT,
NARF, NARS1, NARS2, NASP, NAT10, NAT14, NAT9, NATD1, NAV2, NAXD, NAXE, NBAS, NBEAL1, NBEAL2, NBL1, NBN, NBPF1, NBPF11, NBPF12, NBPF15, NBPF3, NBPF4, NBR1, NCALD, NCAM2,
NCAPD2, NCAPD3, NCAPG, NCAPG2, NCAPH, NCAPH2, NCBP1, NCBP2, NCBP2AS2, NCBP3, NCDN, NCEH1, NCF4, NCK1, NCK2, NCKAP1, NCKAP1L, NCKAP5, NCKAP5L, NCKIPSD, NCLN, NCOA1, NCOA2, NCOA3, NCOA4,
NCOA5, NCOA6, NCOA7, NCOR1, NCOR2, NCR2, NCR3LG1, NCS1, NCSTN, NDC1, NDC80, NDE1, NDEL1, NDFIP1, NDFIP2, NDNF, NDOR1, NDRG1, NDRG2, NDRG3, NDRG4, NDST1, NDST2, NDUFA1, NDUFA10,
NDUFA11, NDUFA12, NDUFA13, NDUFA2, NDUFA3, NDUFA5, NDUFA6, NDUFA7, NDUFA8, NDUFA9, NDUFAB1, NDUFAF1, NDUFAF2, NDUFAF3, NDUFAF4, NDUFAF5, NDUFAF6, NDUFAF7, NDUFAF8, NDUFB1, NDUFB10, NDUFB11, NDUFB2, NDUFB3, NDUFB4,
NDUFB5, NDUFB6, NDUFB7, NDUFB9, NDUFC1, NDUFC2, NDUFC2-KCTD14, NDUFS1, NDUFS2, NDUFS3, NDUFS4, NDUFS5, NDUFS6, NDUFS7, NDUFS8, NDUFV1, NDUFV2, NDUFV3, NECAB2, NECAB3, NECAP1, NECAP2, NECTIN1, NECTIN2, NECTIN3,
NEDD1, NEDD4, NEDD4L, NEDD8, NEDD8-MDP1, NEDD9, NEFH, NEGR1, NEIL2, NEIL3, NEK1, NEK10, NEK11, NEK2, NEK3, NEK4, NEK5, NEK6, NEK7, NEK8, NEK9, NELFA, NELFB, NELFCD, NELFE,
NEMP1, NEMP2, NENF, NES, NET1, NETO2, NEU1, NEU3, NEURL1, NEURL1B, NEURL2, NEURL3, NEURL4, NEUROD4, NEUROG2, NEUROG3, NEXMIF, NF1, NF2, NFASC, NFAT5, NFATC1, NFATC2, NFATC2IP, NFATC3,
NFE2, NFE2L1, NFE2L2, NFE2L3, NFIA, NFIB, NFIC, NFIL3, NFIX, NFKB1, NFKB2, NFKBIA, NFKBIB, NFKBID, NFKBIE, NFKBIL1, NFKBIZ, NFRKB, NFS1, NFU1, NFX1, NFXL1, NFYA, NFYB, NFYC,
NGB, NGDN, NGFR, NGLY1, NGRN, NHEJ1, NHERF1, NHERF2, NHLRC2, NHLRC3, NHLRC4, NHP2, NHSL1, NHSL3, NIBAN1, NIBAN2, NIBAN3, NICN1, NICOL1, NID1, NIF3L1, NIFK, NIM1K, NIN, NINJ1,
NIP7, NIPA1, NIPA2, NIPAL1, NIPAL2, NIPAL3, NIPBL, NIPSNAP1, NIPSNAP2, NIPSNAP3A, NIPSNAP3B, NISCH, NIT1, NIT2, NKAIN1, NKAIN4, NKAP, NKAPD1, NKIRAS1, NKIRAS2, NKPD1, NKRF, NKTR, NKX2-3, NKX2-4,
NKX2-6, NKX3-1, NKX3-2, NKX6-1, NKX6-2, NLE1, NLGN1, NLGN2, NLK, NLN, NLRC5, NLRP10, NLRP14, NLRP3, NLRP4, NLRP6, NLRP7, NMB, NMD3, NME1, NME2, NME3, NME4, NME6, NME7,
NME8, NMI, NMNAT1, NMNAT3, NMRAL1, NMRK1, NMRK2, NMT1, NMT2, NMU, NMUR1, NNAT, NNT, NOA1, NOAZFP, NOB1, NOC2L, NOC3L, NOC4L, NOCT, NOD1, NOG, NOL10, NOL11, NOL12,
NOL3, NOL4L, NOL6, NOL7, NOL8, NOL9, NOLC1, NOM1, NONO, NOP10, NOP14, NOP16, NOP2, NOP53, NOP56, NOP58, NOP9, NOPCHAP1, NOS1AP, NOS3, NOSIP, NOTCH1, NOTCH2, NOTCH3, NOTCH4,
NOTUM, NOVA2, NOX5, NOXA1, NOXO1, NPAP1, NPAS1, NPAS2, NPAT, NPB, NPBWR1, NPBWR2, NPC1, NPC1L1, NPC2, NPDC1, NPEPPS, NPFF, NPHP1, NPHP3, NPHP4, NPHS1, NPHS2, NPIPB15, NPIPB2,
NPL, NPLOC4, NPM1, NPPB, NPPC, NPR3, NPRL2, NPRL3, NPSR1, NPTN, NPTX1, NPTXR, NPW, NPY4R, NQO1, NQO2, NR0B2, NR1D1, NR1D2, NR1H2, NR1H3, NR1H4, NR2C1, NR2C2, NR2C2AP,
NR2E1, NR2F1, NR2F2, NR2F6, NR3C1, NR3C2, NR4A1, NR4A2, NR4A3, NR6A1, NRARP, NRAS, NRBF2, NRBP1, NRBP2, NRCAM, NRDC, NRDE2, NREP, NRF1, NRG1, NRG2, NRG4, NRGN, NRIP1,
NRIP2, NRIP3, NRL, NRM, NRN1, NRN1L, NRP2, NRROS, NRSN2, NRXN2, NRXN3, NSA2, NSD1, NSD2, NSD3, NSDHL, NSFL1C, NSG2, NSL1, NSMAF, NSMCE1, NSMCE2, NSMCE3, NSMCE4A, NSMF,
NSRP1, NSUN2, NSUN3, NSUN4, NSUN5, NSUN6, NSUN7, NT5C, NT5C1A, NT5C1B, NT5C2, NT5C3A, NT5C3B, NT5DC1, NT5DC2, NT5DC3, NT5E, NT5M, NTAN1, NTAQ1, NTHL1, NTMT1, NTN1, NTN3, NTNG1,
NTNG2, NTPCR, NTRK1, NUAK2, NUB1, NUBP1, NUBP2, NUBPL, NUCB1, NUCB2, NUCKS1, NUCLEOLIN, NUDC, NUDCD1, NUDCD2, NUDCD3, NUDT1, NUDT12, NUDT13, NUDT15, NUDT16, NUDT16L1, NUDT17, NUDT18, NUDT19,
NUDT2, NUDT21, NUDT22, NUDT3, NUDT4, NUDT4B, NUDT5, NUDT6, NUDT7, NUDT8, NUDT9, NUF2, NUFIP1, NUFIP2, NUMA1, NUMB, NUMBL, NUP107, NUP133, NUP153, NUP155, NUP160, NUP188, NUP205, NUP210,
NUP210L, NUP214, NUP35, NUP37, NUP42, NUP43, NUP50, NUP54, NUP58, NUP62, NUP62CL, NUP85, NUP88, NUP93, NUP98, NUS1, NUSAP1, NUTF2, NUTM1, NVL, NXF1, NXN, NXNL2, NXPE3, NXPH1,
NXPH2, NXPH3, NXPH4, NXT1, NXT2, NYAP1, OAF, OARD1, OAS1, OAS3, OAT, OAZ1, OAZ2, OAZ3, OBI1, OBSCN-AS1, OBSL1, OCA2, OCC1, OCEL1, OCIAD1, OCLN, OCRL, ODAD1, ODAD2,
ODAD3, ODAD4, ODC1, ODF1, ODF2, ODF2L, ODR4, OFD1, OGA, OGDH, OGDHL, OGFOD1, OGFOD2, OGFOD3, OGFR, OGFRL1, OGG1, OGT, OIP5, OLA1, OLFM1, OLFM2, OLFML2B, OMA1, OMP,
ONECUT1, ONECUT2, OPA1, OPA3, OPLAH, OPN3, OPRL1, OPRPN, OPTN, OR10A5, OR10A6, OR10G7, OR10V1, OR11H12, OR11L1, OR12D2, OR13C2, OR13C8, OR13C9, OR13H1, OR14I1, OR14J1, OR1C1, OR1E1, OR1E2,
OR1L8, OR2A1, OR2A7, OR2AG1, OR2C3, OR2D3, OR2F1, OR2G3, OR2J2, OR2J3, OR2L13, OR2M2, OR2M5, OR2T10, OR2W5, OR2Z1, OR4C13, OR4C15, OR4C6, OR4F17, OR4F4, OR4F5, OR4F6, OR4N4, OR51F2,
OR51G2, OR52B4, OR52E4, OR56B4, OR6C4, OR6K2, OR6Y1, OR7A17, OR8D1, OR8U3, OR9K2, OR9Q1, ORAI1, ORAI2, ORAI3, ORC1, ORC2, ORC3, ORC4, ORC5, ORC6, ORMDL1, ORMDL2, ORMDL3, OS9,
OSBP, OSBP2, OSBPL11, OSBPL1A, OSBPL2, OSBPL3, OSBPL5, OSBPL6, OSBPL7, OSBPL8, OSBPL9, OSCAR, OSCP1, OSER1, OSGEP, OSGEPL1, OSGIN1, OSGIN2, OSMR, OSR1, OSR2, OST4, OSTC, OSTF1, OSTM1,
OTOP1, OTOP2, OTP, OTUB2, OTUD1, OTUD3, OTUD4, OTUD5, OTUD6B, OTUD7A, OTUD7B, OTULIN, OTULINL, OTX1, OTX2, OVCA2, OVOL2, OXA1L, OXCT1, OXLD1, OXNAD1, OXR1, OXSM, OXSR1, OXTR,
P2RX4, P2RX6, P2RX7, P2RY1, P2RY11, P2RY14, P3H1, P3H2, P3H3, P3H4, P4HA1, P4HA2, P4HA3, P4HB, P4HTM, PA2G4, PAAF1, PAAT, PABIR1, PABIR2, PABIR3, PABPC1, PABPC1L, PABPC3, PABPC4,
PABPN1, PACC1, PACRG, PACRGL, PACS1, PACS2, PACSIN1, PACSIN2, PACSIN3, PADI2, PAF1, PAFAH1B1, PAFAH1B2, PAFAH1B3, PAFAH2, PAG1, PAGE5, PAGR1, PAICS, PAIP1, PAIP2, PAIP2B, PAK1, PAK1IP1, PAK2,
PAK4, PAK6, PALB2, PALLD, PALM, PALM2AKAP2, PALM3, PALMD, PALS1, PALS2, PAM, PAM16, PAN2, PAN3, PANK1, PANK2, PANK3, PANK4, PANO1, PANX1, PANX2, PAOX, PAPOLA, PAPOLG, PAPPA2,
PAPSS1, PAQR3, PAQR4, PAQR5, PAQR7, PAQR8, PAQR9, PARD3, PARD3B, PARD6A, PARD6B, PARD6G, PARG, PARK7, PARL, PARM1, PARN, PARP1, PARP10, PARP11, PARP12, PARP14, PARP16, PARP2, PARP3,
PARP4, PARP6, PARPBP, PARS2, PASK, PATJ, PATL1, PATL2, PATZ1, PAWR, PAX1, PAX3, PAX5, PAX6, PAX8, PAXBP1, PAXIP1, PAXX, PBDC1, PBK, PBLD, PBRM1, PBX1, PBX2, PBX3,
PBX4, PBXIP1, PC, PCBD1, PCBD2, PCBP1, PCBP2, PCBP3, PCBP4, PCCA, PCCB, PCDH1, PCDH10, PCDH18, PCDH19, PCDH7, PCDH9, PCDHAC1, PCDHB12, PCDHB4, PCDHGA11, PCDHGA8, PCDHGB3, PCDHGC3, PCDHGC4,
PCED1A, PCED1B, PCF11, PCGF1, PCGF2, PCGF3, PCGF5, PCGF6, PCID2, PCIF1, PCK1, PCK2, PCLAF, PCLO, PCM1, PCMT1, PCMTD1, PCMTD2, PCNA, PCNP, PCNT, PCNX1, PCNX2, PCNX3, PCNX4,
PCOLCE, PCP4L1, PCSK1, PCSK1N, PCSK4, PCSK6, PCSK7, PCSK9, PCTP, PCYOX1, PCYOX1L, PCYT1A, PCYT1B, PCYT2, PDAP1, PDCD1, PDCD10, PDCD11, PDCD2, PDCD2L, PDCD4, PDCD5, PDCD6, PDCD6IP, PDCD7,
PDCL, PDCL3, PDE10A, PDE11A, PDE12, PDE1B, PDE2A, PDE3B, PDE4A, PDE4C, PDE4DIP, PDE5A, PDE6D, PDE7A, PDE8A, PDE9A, PDF, PDGFA, PDGFC, PDGFD, PDGFRA, PDGFRB, PDHA1, PDHB, PDHX,
PDIA3, PDIA4, PDIA5, PDIA6, PDIK1L, PDK1, PDK2, PDK3, PDK4, PDLIM1, PDLIM2, PDLIM5, PDLIM7, PDP1, PDP2, PDPK1, PDPR, PDRG1, PDS5A, PDS5B, PDSS1, PDSS2, PDXDC1, PDXK, PDXP,
PDZD11, PDZD2, PDZD7, PDZD8, PDZD9, PDZK1, PEA15, PEAK1, PEAK3, PEAR1, PEBP1, PEBP4, PECR, PEDS1, PEDS1-UBE2V1, PEF1, PEG10, PELI1, PELI3, PELO, PELP1, PEMT, PENK, PEPD, PER1,
PER2, PER3, PERM1, PERP, PES1, PET100, PET117, PEX1, PEX10, PEX11B, PEX11G, PEX12, PEX13, PEX14, PEX16, PEX19, PEX2, PEX26, PEX3, PEX39, PEX5, PEX5L, PEX6, PEX7, PFAS,
PFDN2, PFDN4, PFDN5, PFDN6, PFKFB1, PFKFB2, PFKFB3, PFKFB4, PFKL, PFKM, PFKP, PFN1, PFN2, PFN4, PGAM1, PGAM5, PGAP1, PGAP2, PGAP3, PGAP4, PGAP6, PGBD1, PGBD2, PGBD3, PGBD4,
PGBD5, PGC, PGCKA1, PGD, PGGHG, PGGT1B, PGK1, PGK2, PGLS, PGM1, PGM2, PGM2L1, PGM3, PGP, PGPEP1, PGRMC1, PGRMC2, PGS1, PHACTR2, PHACTR4, PHAF1, PHAX, PHB1, PHB2, PHC1,
PHC2, PHC3, PHETA1, PHETA2, PHF1, PHF10, PHF12, PHF13, PHF14, PHF19, PHF2, PHF20, PHF20L1, PHF21A, PHF23, PHF3, PHF5A, PHF6, PHF7, PHF8, PHGDH, PHIP, PHKA1, PHKA2, PHKB,
PHKG2, PHLDA1, PHLDA2, PHLDA3, PHLDB1, PHLPP1, PHLPP2, PHOSPHO1, PHOSPHO2, PHPT1, PHRF1, PHTF1, PHTF2, PHYH, PHYHIP, PHYKPL, PI16, PI4K2A, PI4K2B, PI4KA, PI4KB, PIAS1, PIAS2, PIAS3, PIAS4,
PIBF1, PICALM, PICK1, PIDD1, PIERCE1, PIERCE2, PIEZO1, PIEZO2, PIF1, PIGA, PIGB, PIGBOS1, PIGC, PIGF, PIGG, PIGH, PIGK, PIGL, PIGM, PIGN, PIGO, PIGP, PIGQ, PIGS, PIGT,
PIGU, PIGV, PIGW, PIGX, PIGY, PIGZ, PIH1D1, PIK3AP1, PIK3C2A, PIK3C2B, PIK3C3, PIK3CA, PIK3CB, PIK3CD, PIK3IP1, PIK3R1, PIK3R2, PIK3R3, PIK3R4, PIKFYVE, PIM1, PIM2, PIM3, PIMREG, PIN1,
PIN4, PINK1, PINLYP, PINX1, PIP4K2A, PIP4K2B, PIP4K2C, PIP4P1, PIP4P2, PIP5K1A, PIP5K1B, PIP5K1C, PIP5KL1, PIPOX, PIR, PISD, PITHD1, PITPNA, PITPNB, PITPNC1, PITPNM1, PITPNM2, PITRM1, PITX1, PITX2,
PITX3, PIWIL4, PJA1, PJA2, PJVK, PKD1, PKD1L2, PKD2, PKD2L2, PKDCC, PKIA, PKIB, PKIG, PKM, PKMYT1, PKN1, PKN2, PKN3, PKNOX1, PKP2, PKP3, PKP4, PLA2G10, PLA2G12A, PLA2G15,
PLA2G3, PLA2G4B, PLA2G4C, PLA2G4D, PLA2G6, PLAA, PLAAT1, PLAAT3, PLAC8, PLAG1, PLAGL1, PLAGL2, PLAU, PLAUR, PLB1, PLBD2, PLCB1, PLCB3, PLCB4, PLCD1, PLCD3, PLCG1, PLCG2, PLCH1, PLCL1,
PLCL2, PLCXD1, PLCXD2, PLD1, PLD2, PLD3, PLD6, PLEC, PLEK2, PLEKHA1, PLEKHA2, PLEKHA3, PLEKHA4, PLEKHA5, PLEKHA7, PLEKHA8, PLEKHB2, PLEKHF1, PLEKHF2, PLEKHG2, PLEKHG3, PLEKHG4, PLEKHG4B, PLEKHG5, PLEKHG6,
PLEKHH1, PLEKHH2, PLEKHH3, PLEKHJ1, PLEKHM1, PLEKHM2, PLEKHM3, PLEKHN1, PLEKHO1, PLEKHO2, PLGRKT, PLIN2, PLIN3, PLIN5, PLK1, PLK2, PLK3, PLK4, PLLP, PLOD1, PLOD2, PLOD3, PLP2, PLPBP, PLPP1,
PLPP3, PLPP5, PLPP6, PLPP7, PLPPR2, PLPPR3, PLPPR4, PLRG1, PLS1, PLS3, PLSCR1, PLSCR2, PLSCR3, PLSCR4, PLTP, PLVAP, PLXDC1, PLXNA2, PLXNA3, PLXNB2, PLXNB3, PLXNC1, PLXND1, PM20D2, PMAIP1,
PMEL, PMEPA1, PMF1, PML, PMM1, PMP22, PMPCA, PMPCB, PMS1, PMS2, PMVK, PNCK, PNISR, PNKD, PNKP, PNMA1, PNMA2, PNMA8A, PNMT, PNN, PNO1, PNP, PNPLA3, PNPLA4, PNPLA6,
PNPLA7, PNPLA8, PNPO, PNPT1, PNRC1, PNRC2, POC1A, POC1B, POC1B-GALNT4, POC5, PODNL1, PODXL2, POFUT1, POFUT2, POFUT3, POFUT4, POGK, POGLUT1, POGLUT2, POGLUT3, POGZ, POLA1, POLA2, POLB, POLD1,
POLD2, POLD3, POLD4, POLDIP2, POLDIP3, POLE, POLE2, POLE3, POLE4, POLG, POLG2, POLH, POLI, POLK, POLM, POLN, POLQ, POLR1A, POLR1B, POLR1C, POLR1D, POLR1E, POLR1F, POLR1G, POLR1H,
POLR2A, POLR2B, POLR2C, POLR2D, POLR2E, POLR2F, POLR2G, POLR2H, POLR2I, POLR2J, POLR2J3, POLR2K, POLR2L, POLR2M, POLR3A, POLR3B, POLR3C, POLR3D, POLR3E, POLR3F, POLR3G, POLR3GL, POLR3H, POLR3K, POLRMT,
POM121, POM121C, POMGNT1, POMGNT2, POMK, POMP, POMT1, POMT2, PON2, POP1, POP4, POP5, POP7, POR, PORCN, POT1, POU2AF1, POU2F1, POU2F2, POU2F3, POU3F1, POU3F2, POU3F4, POU4F1, POU4F2,
POU5F1, POU6F1, PPA1, PPA2, PPAN, PPARA, PPARD, PPARG, PPARGC1B, PPAT, PPCDC, PPCS, PPDPF, PPEF1, PPFIA1, PPFIA3, PPFIA4, PPFIBP1, PPFIBP2, PPHLN1, PPIA, PPIB, PPIC, PPID, PPIE,
PPIF, PPIG, PPIH, PPIL1, PPIL2, PPIL3, PPIL4, PPIL6, PPIP5K2, PPM1A, PPM1B, PPM1D, PPM1E, PPM1F, PPM1G, PPM1H, PPM1J, PPM1K, PPM1L, PPM1M, PPM1N, PPME1, PPOX, PPP1CA, PPP1CB,
PPP1CC, PPP1R10, PPP1R11, PPP1R12A, PPP1R12B, PPP1R12C, PPP1R13B, PPP1R13L, PPP1R14A, PPP1R14B, PPP1R14C, PPP1R15A, PPP1R15B, PPP1R16A, PPP1R16B, PPP1R18, PPP1R1C, PPP1R2, PPP1R21, PPP1R2C, PPP1R35, PPP1R37, PPP1R3B, PPP1R3C, PPP1R3D,
PPP1R3E, PPP1R3F, PPP1R3G, PPP1R7, PPP1R8, PPP1R9B, PPP2CA, PPP2CB, PPP2R1A, PPP2R1B, PPP2R2A, PPP2R2B, PPP2R2D, PPP2R3A, PPP2R3B, PPP2R3C, PPP2R5A, PPP2R5B, PPP2R5C, PPP2R5D, PPP2R5E, PPP3CA, PPP3CB, PPP3CC, PPP3R1,
PPP3R2, PPP4C, PPP4R1, PPP4R2, PPP4R3A, PPP4R3B, PPP4R4, PPP5C, PPP5D1P, PPP6C, PPP6R1, PPP6R2, PPP6R3, PPRC1, PPT1, PPT2, PPTC7, PPWD1, PPY, PQBP1, PRADC1, PRAG1, PRAME, PRC1, PRCC,
PRCP, PRDM1, PRDM10, PRDM11, PRDM15, PRDM16, PRDM2, PRDM4, PRDM5, PRDM7, PRDM9, PRDX1, PRDX2, PRDX3, PRDX4, PRDX5, PRDX6, PREB, PRELID1, PRELID2, PRELID3A, PRELID3B, PREP, PREPL, PREX1,
PREX2, PRF1, PRH1, PRICKLE1, PRICKLE3, PRICKLE4, PRIM1, PRIM2, PRIMA1, PRIMPOL, PRKAA1, PRKAA2, PRKAB1, PRKAB2, PRKACA, PRKACB, PRKAG1, PRKAG2, PRKAR1A, PRKAR1B, PRKAR2A, PRKAR2B, PRKCA, PRKCB, PRKCD,
PRKCE, PRKCG, PRKCH, PRKCI, PRKCQ, PRKCSH, PRKCZ, PRKD1, PRKD2, PRKD3, PRKDC, PRKG1, PRKG2, PRKN, PRKRA, PRKRIP1, PRKX, PRM3, PRMT1, PRMT2, PRMT2IP, PRMT3, PRMT5, PRMT6, PRMT7,
PRMT9, PRNP, PROCA1, PROCR, PROKR1, PROM1, PROP1, PRORP, PROS1, PROSER1, PROSER2, PROSER3, PRP4K, PRPF18, PRPF19, PRPF3, PRPF31, PRPF38A, PRPF38B, PRPF39, PRPF4, PRPF40A, PRPF40B, PRPF6, PRPF8,
PRPS1, PRPS2, PRPSAP1, PRPSAP2, PRR11, PRR12, PRR13, PRR14, PRR14L, PRR16, PRR19, PRR20A, PRR20B, PRR20C, PRR20D, PRR20E, PRR23B, PRR23C, PRR29, PRR3, PRR34, PRR35, PRR36, PRR4, PRR5,
PRR7, PRRC1, PRRC2A, PRRC2B, PRRC2C, PRRG2, PRRG4, PRRT1, PRRT2, PRRT3, PRSS16, PRSS21, PRSS23, PRSS27, PRSS35, PRSS41, PRSS45P, PRSS50, PRSS51, PRSS57, PRSS58, PRTFDC1, PRUNE1, PRUNE2, PRX,
PRXL2B, PRXL2C, PSAP, PSAT1, PSCA, PSD, PSD3, PSD4, PSEN1, PSEN2, PSENEN, PSIP1, PSKH1, PSMA1, PSMA2, PSMA3, PSMA4, PSMA5, PSMA6, PSMA7, PSMA8, PSMB1, PSMB10, PSMB2, PSMB3,
PSMB4, PSMB5, PSMB6, PSMB7, PSMB8, PSMB9, PSMC1, PSMC2, PSMC3, PSMC3IP, PSMC4, PSMC5, PSMC6, PSMD1, PSMD10, PSMD11, PSMD12, PSMD13, PSMD14, PSMD2, PSMD3, PSMD4, PSMD5, PSMD6, PSMD7,
PSMD8, PSMD9, PSME1, PSME2, PSME3, PSME3IP1, PSME4, PSMF1, PSMG1, PSMG2, PSMG3, PSMG4, PSORS1C1, PSPC1, PSPH, PSRC1, PSTK, PSTPIP2, PTAR1, PTBP1, PTBP2, PTBP3, PTCD1, PTCD2, PTCD3,
PTCH1, PTCH2, PTDSS1, PTDSS2, PTEN, PTER, PTGDS, PTGER1, PTGER2, PTGER3, PTGER4, PTGES2, PTGES3, PTGES3L, PTGFRN, PTGIR, PTGR2, PTGR3, PTGS2, PTHLH, PTK2, PTK2B, PTK6, PTK7, PTMA,
PTMS, PTN, PTOV1, PTP4A1, PTP4A2, PTP4A3, PTPA, PTPDC1, PTPMT1, PTPN1, PTPN11, PTPN12, PTPN13, PTPN14, PTPN18, PTPN2, PTPN21, PTPN23, PTPN4, PTPN6, PTPN7, PTPN9, PTPRA, PTPRB, PTPRF,
PTPRG, PTPRH, PTPRJ, PTPRK, PTPRM, PTPRN2, PTPRS, PTPRU, PTRH1, PTRH2, PTRHD1, PTS, PTTG1, PTTG1IP, PTX3, PTX4, PUDP, PUF60, PUM1, PUM2, PUM3, PURA, PURB, PURG, PUS1,
PUS10, PUS3, PUS7, PUS7L, PUSL1, PVR, PWP1, PWP2, PWWP2A, PWWP2B, PWWP3A, PXDC1, PXK, PXMP2, PXMP4, PXN, PXT1, PXYLP1, PYCARD, PYCR1, PYCR2, PYCR3, PYGB, PYGL, PYGO2,
PYM1, PYROXD1, PYURF, QARS1, QDPR, QKI, QNG1, QPCTL, QRFPR, QRICH1, QRSL1, QSER1, QSOX1, QSOX2, QTGAL, QTMAN, QTRT1, QTRT2, R3HCC1, R3HCC1L, R3HDM1, R3HDM2, R3HDM4, RAB10, RAB11A,
RAB11B, RAB11FIP1, RAB11FIP2, RAB11FIP3, RAB11FIP4, RAB11FIP5, RAB12, RAB13, RAB14, RAB18, RAB1A, RAB1B, RAB20, RAB21, RAB22A, RAB23, RAB24, RAB26, RAB27A, RAB28, RAB29, RAB2A, RAB2B, RAB30, RAB31,
RAB32, RAB33A, RAB33B, RAB34, RAB35, RAB36, RAB37, RAB39A, RAB39B, RAB3A, RAB3B, RAB3D, RAB3GAP1, RAB3GAP2, RAB3IL1, RAB3IP, RAB40B, RAB40C, RAB42, RAB4A, RAB4B, RAB5A, RAB5B, RAB5C, RAB5IF,
RAB6A, RAB7A, RAB8A, RAB8B, RAB9A, RABAC1, RABEP1, RABEP2, RABEPK, RABGAP1, RABGAP1L, RABGEF1, RABGGTA, RABGGTB, RABIF, RABL2A, RABL2B, RABL3, RABL6, RAC1, RAC3, RACGAP1, RACK1, RAD1, RAD17,
RAD18, RAD21, RAD21L1, RAD23A, RAD23B, RAD50, RAD51, RAD51AP1, RAD51AP2, RAD51B, RAD51C, RAD51D, RAD52, RAD54B, RAD54L, RAD9A, RAD9B, RADIL, RADX, RAE1, RAET1G, RAET1L, RAF1, RAG1, RAG2,
RAI1, RAI14, RAI2, RALA, RALB, RALBP1, RALGAPA1, RALGAPA2, RALGAPB, RALGDS, RALGPS1, RALGPS2, RALY, RALYL, RAMAC, RAN, RANBP1, RANBP10, RANBP2, RANBP3, RANBP3L, RANBP6, RANBP9, RANGAP1, RANGRF,
RAP1B, RAP1GAP, RAP1GDS1, RAP2A, RAP2B, RAP2C, RAPGEF1, RAPGEF2, RAPGEF3, RAPGEF4, RAPGEF6, RAPGEFL1, RAPH1, RARA, RARS1, RARS2, RASA1, RASA2, RASA3, RASAL1, RASAL2, RASD1, RASD2, RASEF, RASGEF1A,
RASGEF1B, RASGEF1C, RASGRP1, RASGRP2, RASIP1, RASL10B, RASL11A, RASL11B, RASSF1, RASSF2, RASSF3, RASSF4, RASSF5, RASSF7, RASSF8, RAVER1, RAVER2, RAX2, RB1, RB1CC1, RBAK, RBAK-RBAKDN, RBBP4, RBBP5, RBBP6,
RBBP7, RBBP8, RBBP9, RBCK1, RBFA, RBFOX2, RBIS, RBKS, RBL1, RBL2, RBM10, RBM11, RBM12, RBM12B, RBM14, RBM15, RBM15B, RBM17, RBM18, RBM19, RBM20, RBM22, RBM23, RBM25, RBM26,
RBM27, RBM28, RBM3, RBM33, RBM34, RBM38, RBM39, RBM4, RBM42, RBM43, RBM45, RBM47, RBM48, RBM4B, RBM5, RBM6, RBM7, RBM8A, RBMS1, RBMX, RBMX2, RBMXL1, RBP5, RBPJ, RBPJL,
RBSN, RBX1, RC3H1, RC3H2, RCAN1, RCAN2, RCAN3, RCBTB1, RCBTB2, RCC1, RCC1L, RCC2, RCCD1, RCE1, RCHY1, RCL1, RCN1, RCN2, RCN3, RCOR1, RCOR2, RCOR3, RCSD1, RD3L, RDH10,
RDH11, RDH13, RDH14, RDM1, RDX, REC8, RECK, RECQL, RECQL4, RECQL5, REDIC1, REEP2, REEP3, REEP4, REEP5, REEP6, REG4, REL, RELA, RELB, RELCH, RELL1, RELL2, RELN, RELT,
RENBP, REPIN1, REPS1, REPS2, RER1, RERE, RERG, RESF1, RESP18, REST, RETREG1, RETREG2, RETREG3, RETSAT, REV1, REV3L, REX1BD, REXO1, REXO2, REXO4, REXO5, RFC1, RFC2, RFC3, RFC4,
RFC5, RFESD, RFFL, RFK, RFLNA, RFNG, RFPL1, RFT1, RFTN1, RFWD3, RFX1, RFX2, RFX3, RFX5, RFX7, RFXANK, RFXAP, RGCC, RGL1, RGL2, RGL3, RGL4, RGMA, RGMB, RGP1,
RGS10, RGS11, RGS12, RGS13, RGS14, RGS16, RGS19, RGS2, RGS3, RGS4, RGS5, RGS6, RGS7, RGS9, RGS9BP, RHBDD1, RHBDD2, RHBDD3, RHBDF1, RHBDF2, RHBDL1, RHBDL3, RHBG, RHCE, RHEB,
RHEBL1, RHNO1, RHOA, RHOB, RHOBTB1, RHOBTB2, RHOBTB3, RHOC, RHOF, RHOG, RHOH, RHOQ, RHOT1, RHOT2, RHOU, RHOV, RHPN1, RHPN2, RIBC1, RIBC2, RIC1, RIC8A, RIC8B, RICTOR, RIDA,
RIF1, RIGI, RILP, RILPL1, RIMKLA, RIMKLB, RIMOC1, RIMS1, RIMS2, RIMS3, RIN2, RING1, RINT1, RIOK1, RIOK2, RIOK3, RIOX1, RIOX2, RIPK1, RIPK2, RIPK4, RIPOR1, RIPOR2, RIPOR3, RIPPLY2,
RIT1, RITA1, RLBP1, RLF, RLIG1, RLIM, RLN3, RMC1, RMDN1, RMDN2, RMDN3, RMI1, RMI2, RMND1, RMND5A, RMND5B, RMP64, RNASE1, RNASE11, RNASE4, RNASE9, RNASEH1, RNASEH2A, RNASEH2B, RNASEH2C,
RNASEK, RNASEL, RNASET2, RND1, RND2, RNF10, RNF103, RNF11, RNF111, RNF113A, RNF114, RNF115, RNF121, RNF122, RNF123, RNF125, RNF126, RNF13, RNF130, RNF135, RNF138, RNF139, RNF14, RNF141, RNF144A,
RNF145, RNF146, RNF149, RNF151, RNF152, RNF157, RNF166, RNF167, RNF168, RNF169, RNF170, RNF181, RNF182, RNF185, RNF186, RNF187, RNF19A, RNF19B, RNF2, RNF20, RNF207, RNF208, RNF212, RNF212B, RNF213,
RNF214, RNF215, RNF216, RNF217, RNF220, RNF223, RNF227, RNF24, RNF25, RNF26, RNF31, RNF32, RNF34, RNF38, RNF4, RNF40, RNF41, RNF43, RNF44, RNF5, RNF7, RNF8, RNFT1, RNFT2, RNGTT,
RNH1, RNLS, RNMT, RNPC3, RNPEP, RNPEPL1, RNPS1, RO60, ROBO1, ROBO2, ROBO3, ROCK1, ROCK2, ROGDI, ROM1, ROMO1, ROPN1, ROPN1L, ROR1, ROR2, RORA, RORB, ROS1, RP1, RP2,
RP9, RPA1, RPA2, RPA3, RPAIN, RPAP1, RPAP2, RPAP3, RPE, RPF1, RPF2, RPGR, RPGRIP1L, RPH3AL, RPIA, RPL10, RPL10A, RPL11, RPL12, RPL13, RPL13A, RPL14, RPL15, RPL17, RPL17-C18orf32,
RPL18, RPL18A, RPL19, RPL21, RPL22, RPL22L1, RPL23, RPL23A, RPL24, RPL26, RPL26L1, RPL27, RPL27A, RPL28, RPL29, RPL3, RPL30, RPL31, RPL32, RPL34, RPL35, RPL35A, RPL36, RPL36A, RPL36A-HNRNPH2,
RPL36AL, RPL37, RPL37A, RPL38, RPL39, RPL39L, RPL3L, RPL4, RPL41, RPL5, RPL6, RPL7, RPL7A, RPL7L1, RPL8, RPL9, RPLP0, RPLP1, RPLP2, RPN1, RPN2, RPP14, RPP21, RPP25, RPP25L,
RPP30, RPP38, RPP40, RPRD1A, RPRD1B, RPRD2, RPRM, RPS10, RPS10-NUDT3, RPS11, RPS12, RPS13, RPS14, RPS15, RPS15A, RPS16, RPS17, RPS18, RPS19, RPS19BP1, RPS2, RPS20, RPS21, RPS23, RPS24,
RPS25, RPS26, RPS27, RPS27A, RPS27L, RPS28, RPS29, RPS3, RPS3A, RPS4X, RPS5, RPS6, RPS6KA1, RPS6KA2, RPS6KA3, RPS6KA4, RPS6KA5, RPS6KB1, RPS6KB2, RPS6KC1, RPS6KL1, RPS7, RPS8, RPS9, RPSA,
RPTOR, RPUSD1, RPUSD2, RPUSD3, RPUSD4, RRAGA, RRAGB, RRAGC, RRAS, RRAS2, RRBP1, RREB1, RRM1, RRM2, RRM2B, RRN3, RRP1, RRP12, RRP15, RRP1B, RRP36, RRP7A, RRP8, RRP9, RRS1,
RSAD1, RSAD2, RSBN1, RSBN1L, RSF1, RSL1D1, RSL24D1, RSPH1, RSPH14, RSPH3, RSPH6A, RSPO3, RSPRY1, RSRC1, RSRC2, RSRP1, RSU1, RTBDN, RTCA, RTCB, RTEL1, RTEL1-TNFRSF6B, RTF1, RTF2, RTKN,
RTKN2, RTL10, RTL6, RTL8A, RTL8B, RTN2, RTN3, RTN4, RTN4IP1, RTN4R, RTN4RL1, RTN4RL2, RTRAF, RTTN, RUBCN, RUFY1, RUFY2, RUFY3, RUMY1, RUMY2, RUNDC1, RUNDC3A, RUNDC3B, RUNX1, RUNX1T1,
RUNX2, RUNX3, RUSC1, RUSC2, RUSF1, RUVBL1, RUVBL2, RWDD1, RWDD2A, RWDD2B, RWDD3, RWDD4, RXFP3, RXFP4, RXRB, RXYLT1, RYBP, RYK, RYR1, RYR2, RYR3, S100A1, S100A11, S100A13, S100A2,
S100A6, S100A9, S100P, S100Z, S1PR1, S1PR2, S1PR3, S1PR4, S1PR5, SAA1, SAA2, SAA4, SAAL1, SAC3D1, SACK1A, SACK1B, SACK1D, SACK1F, SACK1G, SACK1H, SACM1L, SACS, SAE1, SAFB, SAFB2,
SALL2, SAMD10, SAMD11, SAMD12, SAMD13, SAMD14, SAMD15, SAMD3, SAMD4A, SAMD4B, SAMD5, SAMD7, SAMD8, SAMHD1, SAMM50, SAMTOR, SANBR, SAP130, SAP18, SAP30, SAP30BP, SAP30L, SAPCD2, SAR1A, SAR1B,
SARAF, SARM1, SARNP, SARS1, SARS2, SART1, SART3, SASH1, SASS6, SAT1, SAT2, SATB1, SATB2, SATL1, SAV1, SAXO1, SAXO2, SAXO5, SAXO6, SAYSD1, SBDS, SBF1, SBF2, SBK1, SBNO1,
SBNO2, SC5D, SCAF1, SCAF11, SCAF4, SCAF8, SCAI, SCAMP1, SCAMP2, SCAMP3, SCAMP4, SCAMP5, SCAND1, SCAND3, SCAP, SCAPER, SCARA3, SCARB2, SCARF2, SCCPDH, SCD, SCD5, SCFD1, SCFD2, SCG3,
SCGB1C1, SCGB2B2, SCIMP, SCIN, SCLT1, SCLY, SCMH1, SCML1, SCML2, SCML4, SCN1B, SCN4A, SCN4B, SCN5A, SCN8A, SCN9A, SCNM1, SCNN1G, SCO1, SCO2, SCOC, SCP2, SCRIB, SCRN1, SCRN2,
SCRN3, SCRT1, SCRT2, SCTR, SCUBE2, SCYL1, SCYL2, SCYL3, SDAD1, SDC1, SDC3, SDC4, SDCBP, SDCCAG8, SDE2, SDF2, SDF2L1, SDF4, SDHA, SDHAF1, SDHAF2, SDHAF3, SDHAF4, SDHB, SDHC,
SDHD, SDK1, SDR39U1, SDS, SDSL, SEC11A, SEC11C, SEC13, SEC14L1, SEC14L2, SEC14L4, SEC14L5, SEC16A, SEC16B, SEC22A, SEC22B, SEC22C, SEC23A, SEC23B, SEC23IP, SEC24A, SEC24B, SEC24C, SEC24D, SEC31A,
SEC61A1, SEC61A2, SEC61B, SEC62, SEC63, SECISBP2, SECISBP2L, SEH1L, SEL1L, SEL1L2, SEL1L3, SELENBP1, SELENOF, SELENOH, SELENOI, SELENOK, SELENOM, SELENOO, SELENOS, SELENOT, SELENOW, SEM1, SEMA3B, SEMA3C, SEMA3F,
SEMA3G, SEMA4B, SEMA4C, SEMA4D, SEMA4F, SEMA5A, SEMA5B, SEMA6C, SEMA7A, SENP1, SENP2, SENP3, SENP3-EIF4A1, SENP5, SENP6, SENP7, SENP8, SEPHS1, SEPHS2, SEPSECS, SEPTIN1, SEPTIN10, SEPTIN11, SEPTIN12, SEPTIN2,
SEPTIN4, SEPTIN5, SEPTIN7, SEPTIN8, SEPTIN9, SERAC1, SERBP1, SERF2, SERGEF, SERHL2, SERINC1, SERINC2, SERINC3, SERINC4, SERINC5, SERP1, SERPINB1, SERPINB6, SERPINB8, SERPINB9, SERPINE1, SERPINE2, SERPINF1, SERPINF2, SERPINH1,
SERPINI1, SERTAD1, SERTAD2, SERTAD3, SESN1, SESN2, SESN3, SESTD1, SET, SETBP1, SETD1A, SETD1B, SETD2, SETD3, SETD4, SETD5, SETD6, SETD7, SETD9, SETDB1, SETDB2, SETMAR, SETX, SEZ6, SEZ6L2,
SF1, SF3A1, SF3A2, SF3A3, SF3B1, SF3B2, SF3B3, SF3B4, SF3B5, SF3B6, SFI1, SFMBT1, SFN, SFPQ, SFR1, SFRP1, SFSWAP, SFT2D1, SFT2D2, SFT2D3, SFTA2, SFTPA1, SFXN1, SFXN2, SFXN3,
SFXN4, SFXN5, SGCB, SGCE, SGF29, SGK1, SGK3, SGMS1, SGO1, SGO2, SGPL1, SGPP1, SGPP2, SGSM1, SGSM2, SGSM3, SGTA, SH2B1, SH2B2, SH2B3, SH2D1B, SH2D2A, SH2D3A, SH2D3C, SH2D4B,
SH2D5, SH2D6, SH2D7, SH3BGR, SH3BGRL2, SH3BGRL3, SH3BP1, SH3BP2, SH3BP4, SH3BP5, SH3BP5L, SH3D19, SH3GL1, SH3GL2, SH3GL3, SH3GLB1, SH3GLB2, SH3KBP1, SH3PXD2B, SH3RF1, SH3RF2, SH3RF3, SH3TC1, SH3YL1, SHANK1,
SHARPIN, SHB, SHBG, SHC1, SHC2, SHC3, SHC4, SHCBP1, SHF, SHFL, SHISA6, SHISAL1, SHKBP1, SHLD1, SHLD2, SHLD3, SHMT1, SHMT2, SHOC1, SHOC2, SHOX2, SHPK, SHPRH, SHQ1, SHROOM1,
SHROOM3, SIAE, SIAH1, SIAH2, SIDT2, SIGIRR, SIGLEC12, SIGLEC15, SIGLEC5, SIGMAR1, SIK1, SIK2, SIK3, SIKE1, SIL1, SIM1, SIM2, SIN3A, SIN3B, SINHCAF, SIPA1, SIPA1L1, SIPA1L3, SIRAL1, SIRAL2,
SIRPA, SIRT1, SIRT2, SIRT3, SIRT4, SIRT5, SIRT6, SIRT7, SIT1, SIVA1, SIX1, SIX2, SIX4, SIX5, SKA1, SKA2, SKA3, SKAP1, SKAP2, SKI, SKIC2, SKIC3, SKIC8, SKIDA1, SKIL,
SKP1, SKP2, SLA, SLAIN1, SLAIN2, SLBP, SLC10A1, SLC10A3, SLC10A4, SLC10A6, SLC10A7, SLC11A2, SLC12A1, SLC12A2, SLC12A4, SLC12A5, SLC12A6, SLC12A7, SLC12A8, SLC12A9, SLC13A2, SLC13A5, SLC14A1, SLC15A3, SLC15A4,
SLC16A1, SLC16A10, SLC16A13, SLC16A3, SLC16A5, SLC16A6, SLC16A7, SLC16A9, SLC17A1, SLC17A3, SLC17A5, SLC17A7, SLC17A9, SLC18B1, SLC19A1, SLC19A2, SLC1A3, SLC1A4, SLC1A5, SLC20A1, SLC20A2, SLC22A15, SLC22A17, SLC22A23, SLC22A31,
SLC22A4, SLC22A5, SLC23A1, SLC23A2, SLC23A3, SLC24A1, SLC24A4, SLC25A1, SLC25A10, SLC25A11, SLC25A12, SLC25A13, SLC25A14, SLC25A15, SLC25A16, SLC25A17, SLC25A19, SLC25A20, SLC25A22, SLC25A23, SLC25A24, SLC25A25, SLC25A26, SLC25A27, SLC25A28
